Relations of Homo sapiens ADCK1 in MSigDB transcription factor motif sets, through Pathway Commons

ADCK1 has its expression controlled by CUX1; MYC; SP1.